Transcription factor: ZNF766 (zinc finger protein 766)
Species: Homo sapiens
Database: ChEA3 tissue library, skin
Content: genes co-expressed with the factor in samples of this tissue

Co-expressed genes (300):
ZBTB8B CA5A ZNF556 C5AR2 SAG RP11-307A17.2 ZNF383 ZNF713 ZNF554 SLC35E3 ZNF793 AP4S1 TSLIG3C RP11-286N22.8 NIBAN3 ACBD7 USHBP1 HCAR1 FCAR ZNF382 MORN3 KIR3DX1 CFAP92 ZNF774 SCIMP
ZNF844 CHST6 SPIB ZBTB8A FRRS1L SSTR2 MPLKIP MEFV NPFFR1 NCMAP HAMP WDR31 METTL2B ZNF665 PDE4C MCF2L2 MTO1 TMEM266 SLC36A2 TRIM73 CTCFL ZNF8 RASGRP3 PTGES3L TCF23
CRX HINFP DRAXIN CTD-2521M24.4 KLB FAM221A ZNF674 AC073065.3 ZNF891 A1BG KCNG4 CDKL5 RP11-586D19.1 CTC-281F24.3 RP5-1000K24.2 C2orf81 KIF6 LRRC57 DACT3 ZNF101 IL12RB1 MRPS17P1 RPS6KA5 LRRC74B SLC28A2
GEMIN6 RP11-169L17.3 NMNAT1 PLEKHD1 HYPK ABHD1 CEACAM22P F2RL3 MOBP EYS CYP1A2 PTCHD1 SPIRE2 GTF2IRD2 FAM227A NLRP12 ADGRD2 CHRNA7 CTRC SLC19A3 SLC26A8 SLC25A16 TOGARAM2 RP11-111M22.2 PDZD7
NUGGC PSPN ZNF506 SLC13A5 CATSPERG C2orf92 SLC11A1 P2RX5-TAX1BP3 MYT1L C4orf36 GALR1 ZNF785 OLA1P3 RP11-153M7.3 PPP5D1P TLCD2 CCDC198 ZNF765 SULT2A1 CHST12 CFAP97D1 AKAP5 CFAP74 PRR19 IZUMO2
SYT5 MGAT4C SLC27A5 PKD1L2 SIGLEC10 DHODH TPTE2P2 TMEM192 ASB18 CLNK ZBTB25 ZNF557 CTB-134H23.3 STMND1 TMEM213 RNFT2 NKAP UNC13C GP2 ZNF169 EML6 CDC20B AC016712.1 OPA3 FBXL18
RP11-15G8.1 USP8 TMEM105 FFAR4 RPLP0P2 PDE6A SCAND2P TERB1 BEND2 ATP1A4 SVOP CRYBB2P1 SPACA6 LINC02210 ZNF396 GSG1 LRTOMT BCL2L15 MYH7B TMEM130 SPATA6L CLN3 ATCAY OPRD1 YWHAQP5
FER1L5 AC156455.2 KLHL33 BCL2L14 CDH7 ZBTB3 AP006285.1 AP006285.2 ZNF829 RP11-58E21.1 RP11-346I3.2 RP11-44F14.1 GPR82 SV2C ZNF90 CABP4 BNIP3P28 ANKLE1 AC110926.4 GLIPR1L2 CCL16 MBD5 RIMS2 SMIM31 RP4-701O16.5
SFXN2 IYD PABIR3 TYW5 TMC2 TMEM116 ST8SIA5 HAP1 BCAS4 CPAMD8 ADGRG2 ZNF788P CATSPERB FFAR2 RP11-77H9.1 ZNF620 TTC16 GYG2P1 EFCAB11 MTFMT CNKSR3 RHBG ZNF19 SLC60A2 ZNF850
SPMIP5 DGKB CMB9-22P13.1 AC008132.13 TLCD3B KCNA7 RGR CCDC30 C5AR1 TAF8 ZNF835 CAPS XKR9 CHRNB4 NR5A2 PTGR2 RP11-583F2.1 ZNF26 ZIM3 HDIP1 KCNK3 VSIG1 TMEM145 SLC52A1 RBM22P2
PCDHA4 AS3MT NEK5 RP11-124D2.7 FCRL2 GRM6 MSANTD1 ELOCP33 TMEM236 ARL11 LINC03042 SCAI ZNF843 L2HGDH RP11-229P13.2 LINC02898 MTCO1P25 RP11-804M7.1 KCTD19 ZDHHC24 KCNB1 CTD-2554C21.2 CACNG8 UPB1 PGM5P2
OR7D2 COL28A1 C8orf34 KLRD1 LAIR1 ZNF791 ORAI2 C15orf40 FBXO24 NPAP1 OR51E2 LYRM7 AGBL4 MRO ZNF154 PDCD6IPP2 C12orf76 RP11-153I24.5 ZNF99 ST18 ETF1P2 PNLIPRP1 MOGAT3 XKR4 TMEM120B
